ZNF598 (zinc finger protein 598, E3 ubiquitin ligase)
Homo sapiens, ChEA3, GTEx co-expression library

Content: the 300 genes whose expression follows the factor's most closely across GTEx samples

Co-expressed genes (300):
EIF3B, NOC2L, MYBBP1A, NOL6, PHRF1, DUS3L, CAPN15, DUS1L, PES1, WDR74, TRAF7, RNF126, NOM1, GTF3C2, BRD4, YRDC, PDCD11, XPNPEP1, WDR46, ZNF800, PROSER1, NOP14, SCAF4, MOCS2, XPO5,
GRWD1, EID1, PPRC1, SH2D3A, C3orf52, RPS6KB2, GATAD2A, ATAD3B, PPAN, WDR55, IMPA2, SDR42E1, RPS5, WDFY2, RPL18A, ACVR1B, PUSL1, LSG1, NOP2, FBXL8, FAAH2, GCN1, DDX55, DKC1, KRI1,
CBLC, EIF3D, LTV1, GNL3, DHX37, FBL, TMEM126B, EIF1AD, RRP1, ENTR1, LTB4R2, ZW10, ZNF271P, DNMBP, PPP4R3A, GOLM2, TBL3, SMARCD2, GNAQ, YTHDF2, TLCD3A, ELMO3, WDR43, ZSCAN25, ARHGEF5,
NSUN2, HGS, CCDC9, SNHG17, POLR1C, ADAT3, SACK1G, DCAF4, SERINC1, SSRP1, BRPF1, CCDC137, SLC35F2, SACK1F, PHLDB3, GNL2, KDF1, RIOK1, CRB3, SNRPB, RCC2, GRB7, LOH12CR2, EIF5A, NOL10,
ZDHHC5, IMPDH2, ZNF202, APRT, APRG1, RTL8C, SLC35E1, GTPBP3, PPP1R14B, PLA2G4E, DHX8, SRP14, RPL29, FLAD1, PLA2G4E-AS1, TET3, CD44, EIF6, CAMSAP3, UTP15, ZNF587B, EIF2B4, NCAM1, OTULIN, CDC42BPG,
TUFT1, POLR1D, ZNF121, KLC3, ESRP1, ABCF1, PTBP1, REEP4, DHX15, TEN1, ELL3, SLC12A9-AS1, GJB3, ZNF282, EIF4A1, IL22RA1, CYP2R1, ETV3, PRTFDC1, RREB1, NECTIN4, ATP6V0A2, CENPP, IFFO2, IRF6,
KRT80, QRICH1, TRIT1, CHMP4C, TNS4, ABI2, CNOT12, SERPINB8, STARD3NL, ZBED11, DDX54, IPPK, ALG3, FAM168A, NFE2L3, BRMS1, NOB1, NIPAL4, RDH13, PA2G4, SBSN, TSNARE1, RINT1, ANKLE2, RNF11,
CDS2, SETD6, DMKN, GAR1, EFNA4, PIM3, LARGE2, LTO1, CCDC120, TMEM134, CDCA4, THYN1, NAT10, ADNP2, MAGI2, SEPTIN7, H2AZ2, PKP1, RAP2A, SLC28A3, NUCKS1, AKAP8, CCDC92, PJA2, IGIP,
TRAF3IP2, EIF4G1, ABT1, RPS19, SYTL1, ZNF57, SEC16A, ALOX12B, WDFY3-AS2, LTB4R, ATAD3A, TPRA1, TRIM29, NELFA, LYPD6B, ZNF440, ABCA12, PDCD4, SACK1B, ZBTB7B, HDGFL3, IDE, PUS1, RTCB, TLCD5,
PCNX3, ANKHD1, INTS5, IRAK1, LTBR, SLC10A6, COA5, MAPRE2, RPL35, MYCL, ATP6V1C2, BICDL2, NR2C2AP, FAM110A, DDX21, PERP, RPS2, AMMECR1L, ARL3, TFAP4, PINX1, BEX4, SLC35A2, CARD14, MOGS,
CASZ1, WDR4, RPL8, GET1, SNHG1, PKP3, TMEM45A, ZNF317, ZBED4, GRHL2, BEX3, SRP68, COASY, TMPRSS13, TRIM35, DDX23, DHX38, GABARAPL2, ETF1, TFAP2A, TUT7, TBC1D22B, TUT1, DCLK2, ACTR5,
HDHD2, POU2F3, DNAL1, RORA, RNF227, RPLP1, SOD1, SNRPA1, ALOXE3, RDH12, HS3ST6, SH3GL1, SLC35A5, TRABD, STK24, HDGF, SNHG16, MYC, TGM5, NSL1, PSAPL1, DENND5A, CHIC1, CASD1, C18orf32
